# HINFP (histone H4 transcription factor)

Organism: Homo sapiens
Source: ChEA3 tissue library, osteoblast
Content: genes co-expressed with the factor in samples of this tissue

Co-expressed genes (300):
CFAP251, CASP10, PRRG4, MED9, SLC52A1, ASB3, ORC4, RNFT2, PINLYP, LAT2, MCF2L2, GREB1, CEP43, GBP4, AK7, GNG4, CEACAM1, SLC35E3, LRTOMT, ZNF620, SPIRE2, RPS6KA5, ZNF169, FDXR, SPRYD4,
RP11-849H4.2, RUNDC3A, TAF8, APOBEC3G, RPL21P122, CH17-60O17.11, IGHVII-44-2D, MRPS5, SIDT1, SIRT5, CHRNA7, IL12RB1, PLEKHG6, SLC16A10, ZBTB8B, MYO15A, NIBAN3, PTH2R, SSTR2, RPUSD4, RP11-111M22.2, TSLIG3C, SLC27A5, ZNF774, HAP1,
NUGGC, AL049794.1, CCDC198, C15orf40, TLCD3B, PYHIN1, ARL17B, PXMP4, GAB2, RP11-10O17.1, WDPCP, CCDC125, KLC3, NOTO, BDH1, PADI4, SLC25A45, C2CD3, SCIMP, CFAP54, PAAF1, SH2D3A, KIR3DX1, GRAMD4P3, IKZF3,
KLRD1, ZNF554, PGPEP1, NOPCHAP1, NCKAP1L, TMEM40, ZNF716, HNRNPA1P54, ZNF891, RP11-308D16.2, PTPN7, IYD, C4orf36, SPN, MAP3K15, DRAXIN, IGHVII-20-3, GNL1, ITGAL, SLC11A1, C12orf60, CFAP92, MAST1, TVP23C, MYH16,
OPRD1, OLA1P3, GSTO2, LYPD5, IFI44L, CYP4F8, RP11-216M21.1, CYB5R5, ANKRD62, SLFN12L, MGAT4C, ZC3H12D, SRGAP3, VWA5B1, KIF5A, ZNF383, IL40, OPHN1, ZNF483, NDUFV3, AL645728.1, MTFMT, AP4S1, DPY19L2P2, LIN28A,
CFAP221, SLC24A4, PPP5D1P, KCNG4, PTGR2, FAM221A, HELB, CCDC122, FRK, RP4-701O16.5, VSIG1, ACBD7, STAP2, SFI1, CEP76, TOGARAM2, AGBL1, SLC19A3, SLC37A2, MYH7B, TNFRSF9, HLA-DQA1, AC090154.1, RP11-153M7.3, GPS2,
USP49, BNIP3P37, LRRC74B, SAG, CES3, SYTL1, MACC1, LRRC57, BTNL9, MUC5B, MAG, ZNF26, SACK1F, RPS6KL1, SEC14L6, SLC14A2, CYP3A5, RTBDN, FCAR, HTN3, LRMDA, FAM228B, ATP10B, KPNA5, RP11-169L17.3,
MOGAT3, CIMIP5, CA5A, REDIC1, CCDC157, KCNJ5, CRX, INAVA, KIAA1328, NSG1, MPIG6B, TSPAN10, TMEM116, MIPOL1, CFAP74, MROH7, SLC12A5, NOS1, CDC20B, RASSF6, EPPIN, ADGRV1, KLHL6, NFKBIL1, ATP1A4,
NWD1, STK33, ANKLE1, TRPM8, MOG, HMCN2, RND2, GLIPR1L2, DNAH3, HBG2, RP11-719K4.7, PLEKHD1, ZNF273, ADGRE2, CYTH4, TMEM212, RP3-449O17.1, H2BC26, HP, MYO7A, RP11-270M14.1, RP11-188P8.3, LCK, AC004824.1, AC004824.2,
PIGR, HMGB1P39, GFI1B, CEACAM22P, RP11-124D2.7, RP11-307A17.2, CYSLTR1, RASEF, MYLK3, RP11-347C12.3, AC110926.4, P2RX5-TAX1BP3, GIMAP1, PARP15, AFMID, AS3MT, RDH16, AC109344.1, CLN3, ASB18, CTB-167G5.6, CACNG8, XKR4, YWHAQP5, HAMP,
AL023806.1, FAM74A4, UNC80, ASGR1, RP1-76C18.1, ZNF90, ATAD3C, GUSBP3, TMEM182, RP11-809N15.3, LINC02898, RP11-452D2.2, ACKR2, NDRG2, DNAAF1, TMEM105, ABCG1, ATXN3, WFDC8, ZNF556, AL353898.1, INGX, RPAP2, DUSP28, CFAP107,
LAIR1, ALDH8A1, USHBP1, AP005901.1, PCDH11Y, MTRFR, FXYD2, ZNF665, EVPL, ASTN2, NANOG, TIPE1, C12orf76, ARL5C, ABHD1, ZC3H11D, TMEM266, HYKK, AC073065.3, PRKAB1, GAST, TCF23, PCDHA4, MS4A8, FBXO22
